Organism: Mus musculus
Source: miEAA, GO Annotations indirect mature

microRNAs (26):
- mmu-miR-125b-5p
- mmu-miR-183-5p
- mmu-miR-184-3p
- mmu-miR-185-5p
- mmu-miR-19a-3p
- mmu-miR-200a-3p
- mmu-miR-203-5p
- mmu-miR-30e-5p
- mmu-miR-31-5p
- mmu-miR-324-3p
- mmu-miR-329-3p
- mmu-miR-34b-5p
- mmu-miR-362-3p
- mmu-miR-434-3p
- mmu-miR-448-3p
- mmu-miR-466i-3p
- mmu-miR-511-3p
- mmu-miR-669h-3p
- mmu-miR-669i
- mmu-miR-669j
- mmu-miR-669k-3p
- mmu-miR-675-3p
- mmu-miR-680
- mmu-miR-690
- mmu-miR-758-3p
- mmu-miR-9-5p

microRNA set: establishment of blood-brain barrier (GO:0060856)
